Pancreas (part 4 of 5)
Homo sapiens, Enrichr library Jensen TISSUES

Set type: genes or proteins expressed in a tissue or cell type
Resource: http://tissues.jensenlab.org/

Genes, continued:
ARL6IP4 LYPD2 COLEC10 AMD1 LGR4 TTLL13 TAF6L H2AP DHX37 P4HB AK3 FCGR2A TOX UXS1 SUN1 ANKRD13D UFC1 ZNF514 CIZ1 WDR5B P2RX2 TBCCD1 DUSP8 NTAN1 GAL3ST1
APRG1 CD274 ZNF451 ZSCAN1 MIR1-1HG TLN2 PHOSPHO1 NTAQ1 MRAS SPCS1 SPMIP10 PXMP4 PF4 KAT5 RDH12 PSMB10 C5orf63 IGF2BP2-AS1 C1QL1 ZC3H15 GPC4 ZDHHC14 ZNF773 TONSL UBE2Z
CLRN1 BEX1 NUDT13 ZFYVE16 EFCAB7 CRIP2 GALT EPHA6 CMPK2 LMO7 TRIM22 SOAT1 BFSP2 PHF23 MTMR14 LRRC47 CLDN10 WDR5 IFT20 FIBIN CEP76 NFIC SMOC2 TFF3 GGACT
TET2 ADGRL1 SERPINA5 HNRNPH2 ENTPD7 GSTP1 WFDC5 CEP131 FAM167B LMTK2 WDR64 DDX50 APOE CFAP418 FLRT3 SIRT2 SRP54 GPR21 SMARCC1 HOXC5 TBC1D20 CREB3L1 SAC3D1 SYCN PARP2
ZNF766 GAS1 ZNF268 FRMPD1 PDZRN3 PHLDA3 CIMIP2A MMUT SDHD RABL2A MBD3L1 ZNF326 TCF19 PLCH2 TSPAN2 LRRC38 C4orf36 F8A2 FBXO38 SPTAN1 PLAGL2 AAMP RETNLB MIIP DCAF8
USP48 RHOBTB2 DNAJB14 BAP1 GCOM1 ATP6V1H ZNF304 RNF186 MRPL34 EED PHF8 R3HCC1L GDF6 GRAP ARL6IP1 ACOXL TFEB TTC24 EMID1 ZKSCAN7 MBNL3 TLN1 DPYSL2 VTI1A RUSC2
TRIM44 CC2D2A ANP32A CPPED1 H4C11 CROCC PGCKA1 ISM1 MED28 GABPA AMH ENC1 H3C10 RBM42 NANP KRTAP15-1 ADH4 CD151 PMPCA PEX19 ST6GALNAC6 DPM2 GSDME DEFB127 TMEM223
FN3K IL1RAPL2 VLDLR CRYZ CFAP20 NAA11 BBS4 WWP2 MAP1B ADAMTS14 RPS6 TRPM6 BTBD1 FBLN5 LAPTM4A ZNF831 HEPN1 SAMD1 LINC03124 NXT2 TNFRSF13C HIGD2A HLA-A PHKA1 FAM110C
SCLT1 KRT16 CHRNA4 DDX17 ADAMTSL4 ZBTB42 XRCC2 ORAI2 MRPL35 MAPK15 TMEM140 TIPE2 KRT32 KLHL2 MTUS2 KTN1 SLA SLC39A11 ZC3H10 SGO1 SORT1 ERN1 CORO7-PAM16 BNIPL PLA2G2D
DYNC1LI1 NHERF1 TRABD ZDHHC11 RSPH14 PPDPFL ARF4 C20orf144 CTSB RFTN2 ARL5A ZNF112 ACTR3B FAM156A ICE2 SLC25A25 GFER CDH9 IPMK METTL3 DPPA5 ZFP82 TIGD3 IL17D LRRC58
H4C15 OXCT2 LIPJ MBD5 DPM1 CCDC107 PI15 C15orf62 NGLY1 CCDC191 C1QA CBLC DDX46 TES EPB41L4B NKX6-3 VCX2 PPM1M STRA6 CEPT1 OSBPL11 DNAJC25 PNLIPRP1 SAYSD1 ITIH6
KIAA1217 EDARADD CCDC63 RBP1 TLE4 SPN CALR ZNF136 DPH2 GFRAL IL7 ZNF333 CLN3 NPIPB3 ZNF688 C1orf56 ZC3H12C PTPRN MYL7 B3GNT5 ANO5 DACH2 CCDC69 IL22RA1 AFAP1L1
CHST12 ZNF580 OS9 ZNF568 HIVEP3 FAM13B ATXN2L CAMK2N1 ZNF358 CDK2AP2 RASL11A MT-CO1 TBC1D21 HP1BP3 PRRG1 GFRA3 SLC25A45 H2BC9 SFXN2 DUSP1 BORCS7 TC2N PDZD4 MTMR2 DHX38
ZDHHC3 TMEM106A TICAM1 SBNO1 AQP5 TAFA5 PREX1 DAPK2 ANO8 KBTBD7 BCAS4 COL20A1 QRFPR ZNF598 CFAP251 DAPK1 AGBL3 PTPN14 RPL23A PRR5-ARHGAP8 TMEM64 PTPN11 KNTC1 ELSPBP1 RNF215
PTPRU COQ6 RBPJL HSPE1 ARHGAP21 STIMATE-MUSTN1 SSX2B TIRAP ZNF587 CCZ1B ABHD18 PCARE MT-ND1 THUMPD1 PYGB TMEM60 GPR63 AZIN2 BCL7B PRMT3 CALB1 SLC66A3 GIMAP6 SUSD2 DYNLT1
HES6 NDUFS1 CCDC112 SMCR8 SLC1A3 ZKSCAN8 METTL18 TSPAN1 UQCRH SEC13 ABHD13 GNAT2 DMTN FANCE AASDHPPT PIGW LRIG2 GZMH FKBP1A TMEM273 MCHR1 ARHGAP28 RBMXL3 ARFGAP1 TLK2
CCNP SDF2L1 CCDC124 JAG1 SPHKAP MFF ZNF485 IFRD1 EGFLAM DYNLT2 PAIP2B PRLR GRM5 NAPB PPP2R2B GGCX SRSF11 CTDNEP1 KLK13 TLR9 SEC31A YDJC EML1 SPATA13 HSPA1A
CCDC62 XKR3 FAHD2B LRRC66 DEGS2 ARFGEF1 ELP1 KCTD6 CYTH1 KLK12 VCF1 HELZ SSBP1 SLC8A3 CDH3 GSTM1 BEX2 PRPH NPEPL1 YO026 SLC35A2 PEX12 CLYBL TBC1D7 THAP12
VCL POLR3D EPOR VAMP4 EIF4A1 RBP4 PAWR HSPA8 ACD RNF122 SIGIRR SLC39A13 DNAH8 E7ENX8 ATP6AP1 GNPNAT1 POGLUT3 GALK1 LINC02691 SRSF1 ATP9A ZNF280B IGHMBP2 SFRP5 HNRNPK
DORIP1 VAMP7 ECRG4 SLC7A3 WDR1 ZNF221 EVA1C SURF2 SLC25A40 PTH1R ACAN SUOX RELA CLEC3B MEX3D DDX20 GLRX2 OLFM1 POLR3H NBL1 USP15 LOC100134091 PIGS SYT14 ATP1A1-AS1
SAP30BP DCAF10 DLK1 LAX1 TCEAL8 DKK3 PPARGC1A PKP1 AHCY SNRPA1 ATP5ME EXOC3L2 RAB6B MYO3B PLEKHA1 IDE PLSCR4 RINL ZNHIT1 BRMS1L PGBD4 SMARCA2 CNGA2 NEDD4L PML
PCDH7 AKAP12 WFIKKN2 SV2B SEPTIN3 VARS2 MS4A5 ABCA8 H4C13 SLC4A2 MRC2 FIBCD1 NSUN5 PKLR ZNF605 FZD3 WBP11 ADORA3 LRRC32 TMEM54 PDE2A N4BP2L2 FNDC3A RPS21 SUSD1
ALKBH6 CCNL2 MYCBP2 TUBG2 CAMSAP2 SPRY1 SYCE1 ZCWPW1 FAM81B DLG1 TM2D1 BTG3 LOXL3 TTN VASH2 MRPL54 BMAL1 TULP2 PLD1 RGMA MANEAL POLR2C TLE2 TAF9 ANKRD26
CSRP1 INPP1 DDI2 HECTD1 RASGEF1A FOXJ2 ZBTB25 RPGRIP1L ZBTB49 ZNF800 FASTKD3 CSNK1G1 MTFP1 ATP23 MMP25 CAPS2 MSANTD2 ENPP1 NMNAT1 AC026703 XPO1 CACTIN AP1B1 SMPD3 SOCS7
C2CD3 TRAK1 SLC35G1 NOL10 IHH ZMYND19 TTLL12 PAPOLA FOXD4L6 TSEN2 SERINC3 SEMA6B RNF24 TRPC6 TXN DST MRPS18A RLIG1 FKSG49 PDPN TXNDC12 RPH3A CTNND2 SPPL2A RHPN1
STARD3NL S100A1 OR2V1 DSCAML1 GUCY1A2 CCDC126 EZH1 DNAJC5 TCEAL7 ALG5 TBC1D25 C12orf76 MAGEB17 TRIO GDF5 AK7 TMSB15A NUP58 DPH5 A4D251 RAB2A WHRN LILRB5 NMUR2 POC1A
ARAP2 TAF3 DGKZ SUGT1 CUL9 ENTPD1 PLD4 IZUMO3 EBF4 CDC5L DNAH6 RALY LRCH3 PEX11B FBXL16 HS2ST1 FTSJ3 SALL2 CDK8 HEATR5A RPS10 SLC1A6 ENKD1 TMEM43 NEU3
THSD7B NPAS4 TNFRSF10B GALNT7 ATXN2 SLC25A28 FAM43A TTC21A ERC2 FAM53C PDK3 VAC14 TMEM181 RPL37 ATXN7L1 SAMD10 RPGRIP1 RNF145 AK9 TP53INP2 ATG4A ZDHHC7 LCN2 ITSN2 APOL1
APOLD1 SLCO2B1 CARS2 SLC38A1 SUMF1 EPN2 SLC35F6 CAPZB HECW1 BUB3 EIF3C KYAT3 MAPK1IP1L IKZF5 NAV1 LINC02902 SMN1 PRDX3 B4GALT5 MT-ATP8 SEMA6D KIF3A ZNF431 LIMK2 ATAD1
SNRNP48 SEC23B RASL12 LRRC53 FAM222B IFI27L1 TAF2 GTF2I CHST9 LAP3 HAP1 CHSY3 TYROBP CHST2 ZC3HC1 GINS1 PRKAB2 C1orf198 BATF2 PIK3IP1 ATRX A4D1Z2 IFI44L SEMA4F SMPDL3A
ECM1 SOFU1 CLDN3 CASP9 ZNF589 TMEM229B SLC38A6 MT-CO3 H4C5 ZNF518B CNTLN H2AX TSPAN3 ZNF776 KIF19 JPT2 CHD3 FGL1 PRNP TPI1 OR52I2 NFE2L3 SNURF LYRM7 CDK5RAP1
COX7C NICOL1 CELF2 SARM1 ZNF709P TMPRSS13 UNC93B1 TMEM78 LINC03042 WDR6 PRKCH C21orf140 KRTCAP2 MICU3 CABP7 LONP2 ZNF521 ACSM2A OLFML1 YY1 PLXNA1 SIRPD SH2D4B XPNPEP1 EPCIP
SNAPC3 SLC2A9 XXYLT1 CTPS1 FCGBP PACRG SOX11 CARF COL22A1 TRIM7 ZNF670 SLC33A2 ARLN KRT12 KRABD5 GABRB1 ZNF671 MORF4L1 TGFA PUS7 ABCC5 IDNK CHAD ELAC1 TMEM9B
PTMS YPEL1 SEMA4G IL6ST ORC2 MSX1 TBC1D10A CEP250 SHISAL1 ZSWIM9 RASGRF1 OR5L1 GRAMD1C VMO1 SPA17 LRR1 ZNF121 KIF1A ACVR2A COA1 DRAXIN KMT5A PXN MANBA TMC4
GBA2 PA2G4 MAGEA8 EXOSC10 PTPRO TMEM200A DZIP1 YY1AP1 PCF11 HES2 SNX16 NCKAP1L MAGEB4 SEMA3C SLC27A5 NAA15 PIP5K1A AGAP1 CREB3L3 TKT ID4 NFX1 ATXN7 GNA13 IARS2
APOBEC2 RTKN2 ULBP1 NBPF14 DENND6A PTBP1 MTF2 MIEF1 ADGRD1 NASP DNAH12 DOP1A ELF4 RTL9 VPS8 ATP6V1C2 PABPC4 FOXJ3 CNEP1R1 TDRD10 RASGRF2 CFAP300 CILK1 CAV3 SP140L
SRL OSBP C1QTNF2 SLC38A12 HLF GPRIN1 TOR3A CERS6 NBPF6 USP2 ZNF470 OTUD3 PDGFRL ADAMTS13 CAMTA1 FAM193B EPHB6 GPRASP1 ZNF782 CDKN1A NHLRC2 MTCL1 GCLM THBS2 MAN2A2
H2AC1 RPP30 FAXDC2 SAGE1 ORMDL1 HTR5A AHDC1 ADD1 TCIM MAIP1 CCDC83 KHDRBS2 APOC1 PRRC2A ZXDA MTRR CRYZL1 PRTN3 FRS3 KDM4A UBE2J2 HOXB1 RBM19 BRPF3 APOL5
SERPINB7 RHOB ZNF891 CCT7 SCGB2A1 ENTREP2 NABP1 ARHGEF19 SIRPG PVR SAMD7 MBD3L2 SETD9 PDX1 RHNO1 MIR1915HG QKI GRPEL1 EVI5L AKNAD1 CYTH2 YIF1B L3MBTL1 HAUS2 GOT1L1
FGL2 RPS26 GUCY1A1 CUL7 ATN1 FGD3 EDN2 IFI35 ALG1 SRSF6 PTGER4 TPRKB SGSH CDK1 AQP11 MYH9 KRT4 FSIP2 SEC14L2 POM121C FAM78B SLC20A2 KIDINS220 MAVS ZNF267
PPM1G TAF8 ZNF775 BRAT1 HROB PNMT ATG10 MAP7D1 APBA1 MYG1 CDK5RAP3 PIN4 F8A1 RHOXF2B RABGAP1 A8MV45 SLC25A16 CHRNA1 SPDYC TIMD4 SYT1 CCDC88B DDX28 SLC6A17 THOC2
MEP1A LUM KRT5 CD38 CEBPE TERB1 GH2 CIP2A GSTM4 IFIT2 PARM1 JMY SYNE3 MTM1 EPHB3 IFI44 ZFAND3 TRPC3 PODXL COPG2 STAU1 BSX D6RHG8 RAPGEFL1 ARMCX1
FCGR3B IDH3A CAPN8 TBX10 FAAH FGFBP2 SUGP1 TXNL1 NINJ1 MRAP PKN3 CFAP96 MKNK1 SLC17A6 METTL26 DPEP1 FEN1 GTSF1L TMEM255B SCN1B PFDN1 HDHD5 SH3GL1 VAV2 CSTF2
BACH1 SHROOM1 GARIN3 RUBCN SARDH DVL1 LONRF3 KCTD9 PPL HJURP CEACAM21 MEAF6 SRCAP GABRB3 FAM25G ARK2C TDRD3 ASPDH ACAD8 ITGA7 CELA3B NPFFR2 LIFR PHYHIP OR11H4
UBR7 KCNN2 TTI1 AKR1C3 ANKRD23 RAB12 PLD3 AARS2 CORO2A R3HDM4 FST ZNF410 UQCC6 GPRIN2 DLL1 NSF EXD1 CRK POLR1E PRRX2 EMC1 CASK KIRREL1 H2AC6 SAP30L
H3C3 ENTPD3 RFESD GSTA4 PINK1 PSMD11 CDIP1 VAT1 SKOR2 ZBED8L PELP1 ADGRE2 LDAF1 PRPF18 FUS RDM1 DCK DCAKD ATP6V0B MAX ZNF570 TOX2 SPATA24 ATAD3B LRRN4
CUL2 PEX7 MND1 ITGB6 ABCA3 CFAP95 RAB11B FBXO46 SEC61A1 ZNHIT2 ATPAF1 ATP6V1F RAD23A TFCP2 VCAM1 CCNE1 FAM169A CCDC24 TRAPPC3 NUP98 EXTL2 NPTX2 MBD3L3 POLR2G MED17
ALMS1 ENAM DDX39B MSL2 ACSM1 SP4 AKR1C2 C6orf52 ADCY5 ZNF185 ADAT2 ANGPTL2 NKD1 ISX MB21D2 UGCG MRPL58 TAF7 CCDC184 MOGAT2 SARAF MED26 ZNF684 SRPK1 SPMAP1
KCNS2 PDC PIK3R5 KRT8 DHDDS AZGP1 MEOX1 MED12 CDKN2A ZNF146 THOC3 TMPRSS2 KLF6 KBTBD12 CMTM4 EXOSC6 GOLGA8R INTS6L DMRT2 ABCA9 CYRIA COX15 GOSR1 ACCSL STAU2
ST6GALNAC1 YIF1A MATK LRP1 ATP1A2 ZNF714 GOSR2 DIXDC1 KLHL35 TMEM11 ABLIM2 INF2 OTOP2 ANKRD52 CTCF NDST1 TSC1 FBRSL1 TMEM18 SPDL1 TNFRSF12A SLC12A2 HMGA1 RGS9 IRF2BP2
NPY2R PPP1R7 MBTPS2 COG3 C9orf78 PRH1 TUBA3D ARPC2 SSX3 RTL8B SLC6A5 COL9A1 HLA-E EOGT ATM MAMSTR USP33 CFAP54 CCDC146 ACAP2 DOCK5 PKIA IRX3 UPK3B RORB
SETDB2 WNT4 RPL31 NREP NKRF XKR9 TRIML1 CEP350 PGPEP1 LRRN3 GOLGA8Q CLASP2 KIF18A C7 CCDC170 KCTD3 ASB2 WIPF3 MAML3 CCT8L2 PIP4K2A SLC4A5 POP7 LURAP1 SNAI1
COL28A1 SELENOS INPP5B RASA4B SAMSN1 CAPN10 JAKMIP3 B3GNT9 DESI2 CCNI MAZ NKPD1 POGZ LIN52 ZCCHC4 FAM216A FBXW9 NUTM1 EIF2B2 MACO1 SACK1B CETN2 SYT9 BRSK1 CDC20B
GGN STT3B HIF1AN LINGO3 ZNF497 UNC93A USO1 DIRAS3 ZNF501 RCL1 SCN2B UBXN2A DYNC1I2 FAM120A FBXW11 ASIC2 ZNF749 NOG MAP4K4 PHF20L1 DENND1A CCDC88A CR2 GADD45G PJVK
TCAF2 FBXO27 PRICKLE4 CDKN2C GBP3 PRTFDC1 DEPDC7 SIRPB1 MICOS13 SFT2D1 SLC25A34 ATP6V0A2 MTHFD1L OGFRL1 SYNJ2BP SLN ARMC5 CHRD NR2C2AP POGK ANXA3 RTN4RL2 ABCG8 FBXO3 ANKS3
GRK2 ZNF546 ARL14EP LARS1 ADAMTS6 SORCS1 DNAJB1 CARNMT1 FOXD4 DROSHA BHLHA9 NT5C DNAJA3 DBNDD2 MPZL2 H2AC18 PALM3 PNMA6A SAFB2 PTK6 HSDL2-AS1 NFU1 CYP2R1 DRP2 SNAP25
SNX12 ILF2 GRK4 RAB24 TSFM MORN4 PSMC3IP OXER1 LAMTOR2 IFT46 AQR XPNPEP2 AKIRIN1 LEMD2 KCND2 SERTAD1 ELP6 GPSM1 RPN2 HEATR1 OBSCN TCEAL1 TSTD2 OR51G1 GKN2
FNIP1 RBM4B TMEM50A OVGP1 CACNA1G STK11 HOPX RNF128 SKAP2 H4C1 TMUB1 TMEM176A CAMK4 FFAR4 NES PHF10 SNRPB2 TPGS2 SRC CAST MADD MELK PKD2 TMEM201 SMIM11
CCNYL1 TINAGL1 PLP1 KLHL9 PIGF FUNDC2 DOCK2 CAMK2G LRRN4CL RAP1GAP2 NFIL3 CACYBP POMT2 RIC3 FUT4 TST H2AC15 TP53I3 DLST CD209 DNAJB6 ZFAND5 PAFAH1B1 FBXO43 SLAIN2
PPP1R42 ABCE1 VAMP1 FERD3L STARD7 IFNGR1 PSKH1 HSP90AA1 NDUFV1 FHL2 PRAM1 SIM1 DEFA1 WDR19 STX8 MON1A POF1B ACVR1C PPP1R3E IARS1 ZNF708 RNF207 MSRB2 GAD2 GLDC
GABRA4 TSPYL6 MCFD2 AMTN FOXO1 HSD17B7 POLR3E HNRNPA2B1 TREML4 DIP2C-AS1 LOC151174 TEX56P SATB1 LIMCH1 FAM13C TNFRSF14 CDC16 IL22RA2 CLPB AAK1 DPP8 GCLC KIF13B ZNF683 GPATCH2
TBC1D9 LOXHD1 PPEF1 TRMT112 GPC1 EIF5A TXNDC5 RPS29 BTK IL15RA CSTF1 GAS6 LZIC MRPL12 RNF8 SLC52A3 TMEM170B C9orf50 SETDB1 CHST10 GRAMD1B MEIS1 NEK11 CLK4 CIAO1
OGDHL ADNP2 ZBTB20 DHRSX DDIT4L CAGE1 SLC25A31 SFXN1 SPANXN4 SPP1 PLG ALDH3B2 SLCO3A1 TIMMDC1 ZNF174 TREX1 RITA1 TTC7A UCN SIK2 THBS4 PPP1R35 GID8 RBPMS SH2D3A
TUBE1 CBFA2T3 CDC73 SQSTM1 ADO TFF1 ORMDL3 LLGL2 ELN PYHIN1 MOV10 KAT6B CDK7 MYD88 MITF PLEKHG5 UBE3D CD2BP2 SEC24D TAGLN2 CASS4 EME1 SYMPK EMP2 ZBED5
ZNF98 UAP1 IRF6 LATS1 TEKT4 AIPL1 LARGE1 LRRC61 INO80B ESRP2 NECTIN4 MYH7B MAB21L4 SCOC INPP5A FAIM BAZ2A ATXN10 ZRANB2 SH3RF1 UTP14A SMARCA5 PRDM11 REEP1 TNIK
CFP DYNLRB1 CUL4A BBS9 PPP2R5B EIF6 KCTD11 NDRG2 PTK2B FOXD4L1 PANK4 ODF2L ATG2A NR1H2 CACNA1B MCF2L2 EMB PERP BTNL8 AQP3 MYO1D SHC1 ELF3 ZDHHC20 GCNT2
RNASE11 FEZ1 KANSL2 TGDS USP44 SARS2 PRSS1 NANOS3 FAM124A NSUN2 ACYP2 CAV1 EIF2AK1 RPS20 HEXA ADAM21 TMEM117 SRBD1 H3C14 LYG1 MFSD6 FCER1A SEC24B INSM2 NRBP1
DEFB1 SIX4 CLASP1 IL1R2 SERPINF1 ARMCX2 QRICH2 CDH26 ANKIB1 CASP16P ZNF548 TRIM52 RPL36 MSR1 HDDC3 TNFRSF10C EPAS1 SPATA6 PCDHB10 RB1 WDCP ADH5 BEND6 ZNF583 MFAP3L
TM4SF18 GCC1 ELP4 ONECUT1 MAP2K7 DTD1 PFDN4 FOXRED2 SIGLEC10 ZSWIM2 KRT2 RBMS1 IFNK NELFE ZNF519 SLC6A1 TMPO IL33 PPP4R3B SYNCRIP CLCC1 CFAP61 NPDC1 ATP11A WDR3
SMARCA1 CDCA2 NPPA KRTAP24-1 PXYLP1 SGTA HOXB3 FAM89A PSAT1 KCNC2 TMEFF2 MED12L H4C9 TSPAN14 LOC100996643 NYAP2 ZNF530 BCDIN3D AKAP9 COBL VPS26A AKAIN1 AGAP5 GTPBP10 ZSCAN31
KCNRG SLC25A27 NOA1 PSMA4 DYRK1A ITGA9 CHD9 LHX6 DPH7 C8orf76 KCNIP4 ZNF287 INTS13 TIAM2 TGM1 UBXN2B PTEN SORBS1 AWAT1 ACER2 MYL6B BAD PPFIBP1 STRA8 PNPLA5
TBC1D13 ATP8B4 SLC1A1 NIPBL ZNF507 BLACE SPINK4 STRA13 RPL26L1 ANAPC16 ZIC3 GPR173 DPPA4 UGT3A1 ZNF384 C11orf24 H2AC8 LHFPL4 SCAF1 TBC1D26 OR5T1 COTL1 ACER3 KIFBP BANF1
ALDOB ZNF467 KNG1 ATXN7L3 MUC1 ATP8B1 DXO TRIP6 ESPNL DNASE1 GPR61 CD101 ADIPOR1 ARHGEF4 DAPP1 TTC39B SPATA3 MAK FXR1 RFWD3 SLC40A1 F11 SDS NNT NELL2
CARD9 DYRK3 USP14 CES3 NKX3-1 ZHX1 CNOT9 UNC50 ITPA SLC39A9 SPATA17 SAMD9 STX17 CDKN1B PTPN20 TP53BP1 MTCH2 CCDC71 KLHL12 CHAF1A SLC50A1 CPSF2 FAIM2 GPRC5C STX11
SEMA6C RAMP2 DHCR24 KAZN GGNBP2 ABCG4 DPP4 GIPR S1PR3 RTF2 BBLN LAIR1 PCDHB12 IGFBP3 SH3RF2 PDHB SPDYE1 SHARPIN FBLN7 SLC9A6 MDC1 CXCR4 KMT2D CEP57 KLF13
PMM2 ACSL6 BARX2 RBKS RAPGEF2 IFT56 PGBD2 GNB4 HELLS CDC42EP5 TG ITPK1 TMEM232 SVIL CYB561D2 HEATR6 ALPK3 ACYP1 SNRPD3 TM7SF3 CTDSPL TEKTIP1 INKA2 RGS19 JAKMIP1
AGAP7P GTF2A2 FOXQ1 ZC3H12B GIPC1 FH CELA3A ZW10 LAMTOR3 RPS23 RUNDC3B SPCS2 PCNA CCK GLTP PHETA1 AXIN1 TTLL7 GLP2R FBXL15 GARIN5A B8ZZS3 JUNB SLC25A38 KICS2
C1RL WWP1 SLC11A1 TCF7L2 DDAH1 DPF2 MYO1E PHLPP1 LAMA1 RSPH10B OSGIN2 AFAP1 SLC29A3 ABR CAMSAP3 SPMIP3 FDXR SMR3B NDUFA11 SLF1 ZNF202 PSPH CEL CTSE DOP1B
SRRM5 STRIP2 SLC25A23 USP4 CUX1 OLFM4 NKD2 RBMY1J SMIM20 SLC23A2 AADACL2 DOLPP1 TMPRSS11F BTD HPGD TMED6 FZD1 ZNF7 CFAP126 ELANE SYPL1 FCGR2B BTBD3 NDUFS7 THSD1
KIAA0087 NT5M AOC1 EMSY FRMPD2 SNX29 SERINC2 CYYR1 UPF1 RBM20 SDHAF3 TRMT61A BLTP2 HAND1 ALYREF RANGAP1 HERPUD1 DNASE1L1 MTHFS OR2M4 GRTP1 MCAT SEC24A CDH5 ST3GAL2
TSNAX C20orf96 BACH2 PRKAR2A CDH23 ZNF576 F6X152 PROM1 FLI1 OLR1 XPO7 RARRES2 VNN3P ATP6V1B1 TTF1 LOC100132247 MAP3K8 MAST4 CHST11 PDXK COX8C BDH2 PXDC1 ADM SPATA18
ATP6V0D1 SSX5 FRYL ACOT6 HNRNPM PALB2 NKX2-3 FSTL4 TRIAP1 AGTPBP1 SEMA4A STK32A TTC7B MARCKSL1 CCDC43 IFI30 OGFOD3 NME1-NME2 C1orf35 ZNF526 NUP93 RALGAPA2 TIE1 FABP12 RRP15
MAPK9 PIP4P2 ZBTB8A CCDC40 RARG ELOA2 AFP DSN1 DLG2 LGSN AP1M1 SIPA1L3 WDR81 VDR MARCHF8 ACTR10 DAB1 CDC42BPG BSG SYNJ2 PHF11 ASPM MDH2 ETV6 FAM234A
CACNA2D2 CCDC141 FOXN1 IRAG1 ZNF575 LBH SEC22C DDC LMBRD2 MOK FUT6 CACFD1 RAC3 RBM5 PCMTD2 CETN1 IFT25 PDP1 FANCB SQLE EIF4B LOC729974 KBTBD4 URB1 PKN1
PTP4A1 EEF2K ALG2 KDM5D CCL21 B3GAT2 GOLGA6L6 PIWIL1 CSPP1 ZNF543 H3C12 EPHA8 GNE KCTD17 TENM3 ZBTB21 PIH1D1 RPS19BP1 LTF CTIF PKD1L1-AS1 APOA1 FAM186B SPTBN4 C12orf43
OSBPL10 TIPRL ALLC DDIT3 TPTE GCFC2 XBP1 GZMK ATF1 UPK1B PCYOX1L MAT2A PRPS2 PROX2 KLHDC10 GLOD5 PTPRJ CD160 FHL1 EML3 SLC19A2 NSD3 CTTNBP2NL WDR12 BSDC1
LOC81691 TMEM63C PDIA6 NPM3 NOX1 ACTR5 NUP210 NAA10 LTBR CTNNA1 FCER1G GAL3ST2 JPH3 TMED8 HDC ARMCX3 CCDC18 KRTAP27-1 B2M HBP1 PPIL4 EIF4EBP3 BICDL1 CA7 CEACAM18
SEMG2 SENP7 MXD4 KRT78 ACBD4 INSYN2B CD163 ANKRD2 DECR1 QRFP LY6E DHX30 COL5A1 GAL3ST4 HSPG2 RPL32 CADM2 RANGRF ECH1 PRIMA1 ESRRA BRWD3 COL5A3 LIMS4 PDCD1LG2
AGTRAP CNOT12 CNST TPK1 SERAC1 SLC15A2 STEAP4 SOCS5 RASA4 ETV4 PKHD1L1 SMAD2 HCFC1R1 CDRT15P3 EXO5 MMAB GPS1 EZH2 SHANK2 NHP2 DDX3X ULK1 GNA14 MCF2 ADH1B
YP010 LRRC14B HMCN1 TRADD D2HGDH LARP4 MAGEB5 ANXA2R MYL12B ZNF124 RAB2B GATD1 NR6A1 DENND4A DLAT ABCA2 GEMIN2 COL1A2 PLAAT5 DCUN1D1 NXPH1 SNX2 HLA-B BKGD NRARP
PAMR1 OTOP3 DARS2 POTEF UCP1 ITFG2 KBTBD11 MPC2 OTUD7B SRP68 DUS4L POLD1 MLYCD TFE3 SHISA8 ZNF22 UBE2C VANGL1 PNPLA4 CREBZF DCUN1D4 HOXD12 SCG2 OBSCN-AS1 DLX5
ZNF541 OGN NPTN ST7 ICAM2 P2RX7 LRRC8E ANKHD1 SLC30A5 PXK MTMR6 ZNF217 TUBGCP3 C1QL2 MOAP1 LBX2 ELF1 FGF17 DGAT1 IL9R KIAA1586 SMUG1 KIF1B PRR7 HOXC10
WDR70 CPE CCDC150 SERPINH1 PLCD4 HMGCL LYPD6 TNRC6A CELA2A M6PR SLC35B2 PRSS23 TRIR TSPYL5 MN1 SRSF10 RWDD1 PGC TMEM156 ACACB TIA1 FADD HIPK3 PRSS50 COLEC12
CIB1 EIF3J MCIDAS CT45A1 MUS81 FSD1L KCNJ15 PHPT1 SLX4 TCTN3 GGPS1 MS4A6A ISG20 MUCL1 GDAP2 TIMM21 ZNF624 STXBP5 ADCY4 INSIG1 CCDC125 GPX2 CACNA1C PDCD2L NLN
SLC13A5 MED8 CDKN2B TUBA1A PLB1 AKR1C4 RTL6 RPS27 BIRC6 SPSB4 OBSL1 SLIRP-OT1 LILRA3 CFB DNAJA4 PDE9A BLK TRIM50 KDM4C ZNF593 KCNE5 NUP210L MAP3K12 CYB5A AMIGO1
PMF1 NTPCR KIFAP3 ZNF746 USP5 EIF3A PM20D1 USP13 SUZ12 CPB2 PIGZ VASP ACTBL2 CHRNA10 ZC3H12D EHD1 NPY4R VCP GPC3 I3L2F9 NUS1 PLA2G1B HABP2 PTPRD SELENOW
UBE2A CLIC4 AGR2 BOC EIF4E NUP88 KIAA0232 CPLANE1 CCNE2 CDADC1 SCUBE2 KDELR1 NAP1L3 ANKRD13C-DT PTBP2 EDF1 MGAT4A ATP4A PAH ALKBH5 GREB1 THSD7A IGF2BP3 PNPLA2 LIG3
LTN1 PFN2 EDDM3B CFHR1 GOLGA7 BARHL2 TPM4 DLG4 PDCD6IP PRDX1 MED23 ZDHHC4 GLI3 DBNL SH2D7 ERN2 HACL1 MAN2B2 F2Z352 RBMS2 USP11 SERPINB1 RGS7BP DENND4B TRIP10
BTBD19 NOMO3 CWC27 ABCC8 AGO4 LOC728763 FBXW4 B9D2 F5H697 CRADD PIR ARHGEF26 SLC38A5 TDO2 SRRM1 SPATA33 ZNF544 INCA1 YS003 ZNF750 STOML2 ACO1 CXCR5 H2AC19 MRPL47
DHX8 CHMP1A IZUMO1 PEX10 CLIC6 LEPROT LIAS STKLD1 ARL13A ADGRE5 JADE2 CPN2 HPS5 FBXL5 CSKMT ZMYM3 RSPRY1 FLCN DUSP18 CFAP144P1 IWS1 TMEM51-AS2 CGRRF1 ISCU ADGRF2P
RSPH1 CLSTN3 THUMPD2 C1orf159 ZNF132 CORO1C NHERF4 VSNL1 SLCO5A1 AVIL DPYSL5 ZMYM6 C1orf105 RAB5B NELFA PEX5 FASN PDPR ABI1 MAFK TAOK2 GCNT3 NRG2 MED13 BCAR1
ARHGAP26 H3-3A SGMS2 RAB35 FHL3 PLS1 PPP4R1L IL15 PRR22 TCEA1 TUBAL3 HS3ST1 NABP2 MAGIX FAM222A ORC3 CUEDC1 NUP133 ANKRD22 TYSND1 RFC2 TRIP12 FERMT2 PHOSPHO2 OIP5
ECM2 RPS15A RXRB OTUD4 ADH1A SAXO5 NTN4 KIF22 OTOR TNFRSF21 TSKS CLEC4E LY6D ABT1 COX16 CMC2 STK39 LRRC74A C1orf115 ZC4H2 CDO1 FYB2 BPNT1 RHOF ANTXR1
TKFC LRP3 TMEM168 SRSF7 CTSK RBM10 PPP1R10 HGSNAT GRIPAP1 PDXDC1 CT45A5 KRT26 RPL7 BCL2L10 LINC02692 CXCL13 RGS14 AFF1 CKS2 ZNF275 RAB27A ATP11B EIF3M ELK1 ANKRD27
WDR59 GIT1 USPL1 NCOA7 GALNT14 GALNT1 FAM220A GNPDA1 MISP PDE12 LGI3 LRRC17 TEX10 C1orf141 SUB1 AP3S2 ABRACL MRPS2 EAF1 FAM20A C2CD2L LELP1 GFM1 NAALADL1 ANGPTL1
GDPD2 ANKFY1 PHLDB2 LRRC55 LSM12 LAMB2 ST7L ROS1 RMDN2 RCOR3 RBM27 RPN1 RHOU SFRP4 UBE2Q1 PDZRN4 CALN1 FAM76B PKDCC NAIP FAM216B NBPF11 CHCHD7 KRTAP8-1 LTB4R2
ZFAND6 AMT FOXP1 TP73 NCR3LG1 GIGYF2 GTPBP6 SPAG16 ARPC5 TOP1MT CWF19L1 RNF144A TPST2 RNMT BCO1 DHRS7C VTA1 TSPEAR AGXT LAPTM4B PTDSS2 TNFRSF8 FRMD3 PES1 MRPL39
ME3 DNAAF9 ZCCHC10 ARID1B ZNF695 RECQL TPCN1 DGUOK LYSMD4 BCO2 MT-ND2 RSAD2 HMG20A SULT4A1 RPP38-DT SNX22 LMAN1L IRAK4 CHD4 GIMAP8 SH3BGR DUSP12 KCNA10 SUGP2 KBTBD8
FARS2 MLH1 ZFYVE19 SLC25A52 RAB5C MEIOC EML5 LYVE1 Q86VG7 WDR45 GOLM1 AMBRA1 TMEM106B C2CD2 RAD54L2 TMOD2 METTL4 IQCE SNX13 LOC100653515 TADA3 TTC5 UBE2Q2 ERGIC2 IGFL2
PRSS57 FAN1 MYL5 SPIC FLVCR2 CARD8 B1AKH7 CD177 PCDHB14 EBF3 SKI CPA4 MARK2 KCTD18 PSRC1 CCDC89 IFI16 RAB27B XRCC4 SYT2 CNTN2 TMEM94 BOD1 POGLUT2 OSBPL7
FASTK SYCP2 KDM4E BICC1 CAD CCND3 B4GALT1 REN ENPEP CCNB3 MTREX PROKR1 ZNF835 RIPK1 SPATA2L PON1 PSD2 RNF187 NBR1 ZDHHC13 ENO2 DCAF5 DLX2 CCSER1 LRRC18
MAPK13 HCN3 DNAAF10 KCNV2 ANP32D GABPB2 PLPP4 TAF12 PAXIP1 NAA30 ANLN MASP2 NAMPT RBL2 TP53 DDX21 CES5A SIAH3 ALOX5AP NISCH SDC1 MFSD6L BLOC1S3 SPATS2 RAMAC
GOLT1B BET1 BRD2 MYL12A PAQR3 SEMA3A SLC26A4 CYC1 DNAI2 C11orf91 RPL11 DGCR6L PLPP5 LIG4 PLIN4 TDP2 NAT14 MYOZ1 MCM6 AGBL1 CXCL8 NTRK3 DTNBP1 SEMA4C RPL5
ADCK5 FAM168A POLR2E FAM3B CAB39 SPR MSRB1 UPP1 GNPTAB TLE3 GINS2 UBE3C ACAP1 NUDT9 PPTC7 TMEM92 NCOA5 F5H7K9 H3-3B DUSP28 IRX1 UBTD2 TRABD2A LIX1 CDK14
TRMT2B PAQR6 ARNT2 OCM ZNF320 HEATR9 FAM9A PYCR1 ZNF532 SRRT OR10AD1 SEC14L6 RPL35 CBX8 ISCA2 CEP295 MYL9 PCIF1 CCDC51 MYO7B EIF3E SHB USP9Y RFC4 PHACTR4
C10orf88 RBM25 TSC22D2 EFCAB13 SCRT1 LAMC2 TAF4 GSTA1 SLC15A3 UEVLD FN1 TIGAR RRH ARF5 SLC26A3 ABCB8 ATP1B3 ZNF841 LDHB C10orf71 PWP2 MRPS10 LOC101060360 ARIH1 B9A007
GMCL1 POTEH TLCD3A UBE2NL ZNF768 FAM117B EBF2 SDE2 CAND1 TTLL10 PSMD10 AMIGO3 RIOX2 KLC4 STAMBPL1 NCDN ANAPC2 SDHAF1 TCIRG1 CELSR2 TMEM253 PHKG2 NCKAP5L TNNI1 VAPA
KXD1 DCAF12L2 IL36B NUP50 DAW1 REG1B SLC25A18 TOR1B KAT2A TMEM45B RPS11 ANGEL1 SNX4 NOL4 NUAK1 ENTPD2 KAT6A WDR4 TTLL1 SPATA9 SMARCD3 CA6 C14orf132 AMOTL1 NUP54
DNPH1 NIF3L1 NSMCE4A CNOT11 HAUS7 GFOD2 IQCH TMED5 AIDA TMEM132A SNHG32 AAR2 TEAD1 CIMAP1B C2orf81 RRAS ACTC1 NME4 PPP4R4 EWSR1 MAP4K2 PPP2R2D TCF7 METRN ELK3
SERTAD3 IFIT3 CYTH3 RPL39 CLPP CT47A12 C1QTNF12 C11orf71 DGAT2L6 GNB1 ZSCAN2 PBRM1 C2orf80 TRIM68 RASAL1 RIPK4 CD1D AGPAT3 CD44 CHL1 CNN2 EXOSC7 CRYBB3 LYPD6B PLXNA4
SPAG7 L3HYPDH CLTC EHD3 DDB2 PRR16 BRF1 METTL6 CCDC178 WDR17 CMBL CCDC174 DNAJC4 NGFR TRRAP CHM ZFAND4 SH3BGRL ZNF302 WFDC3 PHYH SLC44A5 HVCN1 AASS SCGN
PLXDC2 SLC25A33 TTC19 TMEM126B TBCC ARHGAP25 GARIN2 FUT5 PDLIM1 WDR41 BCL7A NAV3 WDR11 ARHGAP29 NLGN1 FAM111B MINDY1 RABEP2 RAB25 POMGNT2 TRIM2 EXD2 F2 GJC3 ODAD3
EPS15 COMMD5 RCOR2 SMG8 AMY1C MARCHF9 SIX2 UCP3 TMED2 CHCHD3 TIAL1 GLYCTK GPR146 ACADSB CCT5 CACHD1 PABPC1L2A SDAD1 PITHD1 SLC25A3 SRFBP1 RAMP1 STARD6 GABBR2 HERC1
H2BC26 DENR MIX23 WNT10B CIB4 PSMC4 RER1 XRCC3 PSMG1 DUSP22 PCDH11Y ST8SIA5 G2E3 PRMT6 TRIM43 SLIT3 NCOR2 CHLSN FGFR3 P2RY6 OXR1 IFT52 RBBP8NL PSAPL1 GNB3
LHFPL1 CALHM5 MSN SLC4A8 HAUS6 RGS16 AGPAT5 PBX3 CBR1 TIMP3 SLC30A9 LMNB2 SEH1L TRPA1 KDM2A DIRAS1 RNH1 VARS1 BRD1 CDC50A GP2 AK8 ETS2 ARHGEF28 FMC1
MCMBP PNRC2 CLEC2D MTFR1L FAM50B AGPAT2 RNF141 SLC22A23 ANTXR2 ZNF446 BPIFB1 NUP43 NOP10 HMGB1 EMC3 CCDC34 NAA16 KRI1 RMC1 TERB2 NMT1 OAS2 RCC1L LOC100506302 SIVA1
ZNF254 FAM47E DDX6 FHL5 ZNF160 ZNF37A IRS1 INSRR ATG7 PLIN1 KHNYN SATL1 DAZAP1 HSPB7 PSMD1 MYO9B KAT8 TGIF2LY CMA1 UPK2 ANP32E CCDC57 SIRAL1 CCDC144NL TENM2
SKAP1 SMIM8 APPBP2 MRTFA TMEM45A GOT2 CCDC134 GLRA4 PCDHAC2 CFAP206 ZNF335 MANSC4 KDM6B RIN3 PPFIBP2 PIK3CA FAS GULP1 RHOT1 IMMP1L KCNH5 GLIS2 TUBGCP4 RAB8B XCR1
SLC5A9 RSU1 NLGN3 TRIM21 VWCE STX5 ZNF28 TNC ATP6V1G1 VPS28 BORA RELB CNOT4 DNMBP GZMB SHH PTGES DMXL1 DGCR2 OPTN STBD1 BMP3 NBPF20 CRY1 ZSCAN23
